seborrheic keratosis
Caenorhabditis elegans, Alliance of Genome Resources disease annotations

Benign eccrine poromas that present as multiple oval, brown-to-black plaques, located mostly on the chest and back. The age of onset is usually in the fourth or fifth decade.

Identifier: DOID:6498
Synonyms: keratosis seborrheica; seborrheic keratoses
Parent terms: is a keratosis; is a acanthoma; is a skin benign neoplasm
Evidence codes: IEA electronic annotation

Associated genes (2):
- age-1 (Phosphatidylinositol 3-kinase age-1): implicated via orthology, IEA based on PIK3CA (Hsa)
- nex-3 (Annexin): marker via orthology, IEA based on ANXA1 (Hsa)
